Curated Gene Ontology annotations of one organism
Evidence codes: ISS sequence or structural similarity

mitochondrial inner membrane (cellular component, GO:0005743)
- MT-CYB (Cytochrome b): located in, ISS

Organism: Cheirogaleus crossleyi
